Organism: Homo sapiens
Source: Harmonizome dataset CTD Gene-Chemical Interactions
Set type: chemical
Association: gene-chemical associations by manual literature curation
Measurement: association by literature curation

Genes (19):
- CASP3 (caspase 3)
- CASP8 (caspase 8)
- CAT (catalase)
- ERBB2 (erb-b2 receptor tyrosine kinase 2)
- ERBB3 (erb-b2 receptor tyrosine kinase 3)
- ESR1 (estrogen receptor 1)
- ESR2 (estrogen receptor 2)
- FASLG (Fas ligand)
- G6PD (glucose-6-phosphate dehydrogenase)
- GSR (glutathione-disulfide reductase)
- GSTM1 (glutathione S-transferase mu 1)
- MAPK1 (mitogen-activated protein kinase 1)
- MAPK3 (mitogen-activated protein kinase 3)
- MAPK8 (mitogen-activated protein kinase 8)
- MAPK9 (mitogen-activated protein kinase 9)
- MMP9 (matrix metallopeptidase 9)
- NR1I2 (nuclear receptor subfamily 1 group I member 2)
- RELA (RELA proto-oncogene, NF-kB subunit)
- SRC (SRC proto-oncogene, non-receptor tyrosine kinase)

Set: beta-hexachlorocyclohexane
The beta-isomer of hexachlorocyclohexane. (Chemical Entities of Biological Interest Ontology, CHEBI_28428)
Link: http://ctdbase.org/detail.go?type=chem&acc=C023888
